GO term: histone H2AK15 ubiquitin ligase activity
Species: Homo sapiens
Database: Gene Ontology annotations
Description: Catalysis of the transfer of a ubiquitin molecule to histone 2A at the lysine-15 residue.
Identifier: GO:0140858
Synonyms: histone ubiquitin ligase activity (H2A-K15 specific)
Parent terms: is a histone H2A ubiquitin ligase activity
Aspect: molecular function
Evidence codes: IDA direct assay; IMP mutant phenotype

Genes annotated directly (1):
- RNF168 (ring finger protein 168): enables, IMP PMID:23760478; IDA PMID:27153538
